# sulfate transmembrane transport

Organism: Homo sapiens
Source: Gene Ontology annotations
Aspect: biological process
Evidence codes: IBA biological aspect of ancestor; IDA direct assay; IEA electronic annotation; IMP mutant phenotype; ISS sequence or structural similarity; TAS traceable author statement

The directed movement of sulfate across a membrane.

Genes annotated directly (16):
- RACGAP1 (Rac GTPase activating protein 1): involved in, IDA PMID:11278976
- SLC13A1 (solute carrier family 13 member 1): involved in, IBA; IEA
- SLC13A4 (solute carrier family 13 member 4): involved in, TAS PMID:10535998
- SLC25A10 (solute carrier family 25 member 10): involved in, IBA
- SLC26A1 (solute carrier family 26 member 1): involved in, TAS; IEA; ISS; IBA
- SLC26A10P (solute carrier family 26 member 10, pseudogene): involved in, IBA
- SLC26A11 (solute carrier family 26 member 11): involved in, IDA PMID:12626430; TAS; IEA; IBA
- SLC26A2 (solute carrier family 26 member 2): involved in, IMP PMID:11448940; IMP PMID:15294877; IMP PMID:7923357; TAS; 2 more
- SLC26A3 (solute carrier family 26 member 3): involved in, IEA; IBA
- SLC26A4 (solute carrier family 26 member 4): involved in, TAS PMID:9398842; IEA; IBA
- SLC26A5 (solute carrier family 26 member 5): involved in, IEA; IBA
- SLC26A6 (solute carrier family 26 member 6): involved in, IMP PMID:20501439; IEA; ISS; IBA
- SLC26A7 (solute carrier family 26 member 7): involved in, IDA PMID:11834742; IBA; IEA
- SLC26A8 (solute carrier family 26 member 8): involved in, IDA PMID:11278976; IDA PMID:11834742; IBA
- SLC26A9 (solute carrier family 26 member 9): involved in, IBA
- UCP2 (uncoupling protein 2): involved in, IEA

Identifier: GO:1902358
Synonyms: sulphate transport
Parent terms: is a inorganic anion transport; is a transmembrane transport; is a sulfur compound transport
